Transcription factor: ZNF428 (zinc finger protein 428)
Species: Homo sapiens
Database: ChEA3 tissue library, upper GI
Content: genes co-expressed with the factor in samples of this tissue

Co-expressed genes (300):
DCTN6, RHEB, LUC7L3, CCDC82, LENG9, NACA4P, NDUFB6, COX7A2L, CADM2, C1orf52, ZNF708, ZNF580, H3-3A, PIRT, DISP3, HAND2, DDAH2, NNAT, RPL12P38, C18ORF21, RP11-722G7.1, RPL5P34, CXXC4, JAZF1, GATC,
IGLON5, KCNIP4, C11orf58, DNM3, ZNF232, ARL3, POLR2G, CLDN16, RADX, RP11-395M19.1, RP11-504P24.5, LLPAC-136A2.1, MTND2P11, SERPINA12, RP11-1094M14.1, RPL36, COA3, TEX10, ARHGAP33, NDUFB11, RPL27, DPYSL2, FAXC, RPLP0P2, GNG2,
RPL36AP43, TMEM126B, SNRPN, DACT3, PSIP1, GABARAPL2, RPL14, FRMPD1, NDN, PAFAH1B3, WDR73, SNAP25, BOLA2, ATP5MG, MRPL22, VSX1, ZNF738, H2AC25, BEX4, CCDC74BP1, ELAVL3, CTC-559E9.13, FKBP7, RPL38, SYNGR3,
RPS19, AC019181.3, PRDM8, MLLT11, RP11-34P1.1, CLASP2, RPL34, WDR83, VCPKMT, MAP1LC3A, SRP14, RPL21P47, HVCN1, AHI1, CMC1, GTF2IRD2P1, EIF5AL1, AKR1B1P7, RP11-351O1.3, SRI, MYEF2, BRICD5, MEIS1, KHDC1L, WASF1,
CALM2, CCN6, DLG2, ERP29, SMIM3, COPG2, EIF1B, RPL32, NDUFB1P2, AMIGO3, MED10, JPH4, IL17RB, RP11-468E2.4, RPS25, RBM28, RAB6B, AC138517.6, RPL28, METTL4, RP3-419C19.2, GNAO1, RP11-530A18.1, RP11-263K19.8, MTCO2P20,
RPS7P15, CIRBP, GAP43, STMN2, RPLP1, NAP1L5, PTPMT1, TUBA1A, RP11-524C21.1, TUSC1, RPL5P2, RP11-290L1.4, AC015922.5, SOX12, MCMDC2, NICOL1, TCEANC, AL590762.7, GLMN, NEIL3, RP11-289K10.1, EIF3KP2, NDUFA7, SERF1A, UCHL1,
ALKBH7, PCDHA14, ATCAY, RTN1, SKIDA1, ZFPL1, DPPA3, RBM8A, HOXB3, CNTNAP4, POLN, SGSM1, MAPT, SCG2, PLEKHG2, RNASEK-C17orf49, MDK, SVOP, PCDH19, H3-3B, DLGAP2, RP11-1212A22.7, SYT1, PRPH, RPS28,
BACC1, CACNB3, CACNA1B, RFTN2, AGBL5, RIMS2, CORT, ELOB, BEX3, RP11-235D19.2, RP11-685B14.3, CENPS-CORT, AC011380.8, RAD9A, PPM1E, MRPL51, CDH9, SVBP, RP11-331G2.6, MSRB2, TLX3, SKP1, SYT5, ARGFX, ABCB7,
CHODL, CENPU, MESP1, ATP5PO, CRABP1, TXNL1, EXOSC8, RP11-727F15.14, GADD45GIP1, TMEM59L, NREP, DAP3P1, YIPF3, HDAC2, CNGB1, VTA1, FAM180B, VPS28, RPL9P8, CHRNA3, MAP1B, VSTM4, NCAM2, GABPB1, ZSCAN2,
CLMP, TUBB2B, RPH3A, SREK1IP1, TREH, ENO2, NONOP2, DYNC1I2, DACT1, PIANP, AMER3, BEX1, NOL4L, KLF17, GNPTG, NOL7, RP11-21G15.1, NLRP1, CDK14, CSRNP3, SSBP3, RPS21, SYT17, COX6B1, ZNF827,
STXBP1, AC141586.5, TET1, FNBP1P1, STARD8, STMN1, HOXA7, RP11-124G5.1, CTCFL, RUNDC3B, ATP1A3, SOD1, MED7, CTNNA2, SLC18B1, SDAD1P1, PCDHB14, PPIA, RP11-467L13.5, AD000671.6, NDUFAF4, RPS15A, RP1-296G17.3, TCERG1L, FYN,
RFX7, AC073465.3, FBXL12, MARCKSL1, CLEC4M, RPL5P28, SYT4, CENATAC, RP11-561B11.2, LRRTM3, CDCA3, TBX3, AC073900.4, PLPPR5, AC006116.20, FAIM2, DLX2, CHRNA2, PRR27, ASIC1, GRIK2, NDUFAF7, DCX, SAP18, PRLHR
